# cysteine-type peptidase activity

Organism: Macaca mulatta
Source: Gene Ontology annotations
Aspect: molecular function
Evidence codes: IBA biological aspect of ancestor; IEA electronic annotation; ISS sequence or structural similarity

Catalysis of the hydrolysis of peptide bonds in a polypeptide chain by a mechanism in which the sulfhydryl group of a cysteine residue at the active center acts as a nucleophile.

Genes annotated directly (3):
- BLMH (bleomycin hydrolase): enables, IBA
- CSTL1 (cystatin like 1): enables, IBA; IEA
- CTSH (cathepsin H): enables, IEA; ISS

Genes annotated directly: enables, IEA (69):
- A0A1D5R1S8
- ATG4A (autophagy related 4A cysteine peptidase)
- ATG4B (autophagy related 4B cysteine peptidase)
- ATG4C (autophagy related 4C cysteine peptidase)
- ATG4D (autophagy related 4D cysteine peptidase)
- CAPN1 (calpain 1)
- CAPN10 (calpain 10)
- CAPN11 (calpain 11)
- CAPN12 (calpain 12)
- CAPN13 (calpain 13)
- CAPN14 (calpain 14)
- CAPN15 (calpain 15)
- CAPN2 (calpain 2)
- CAPN3 (calpain 3)
- CAPN5 (calpain 5)
- CAPN7 (calpain 7)
- CAPN8 (calpain 8)
- CAPN9 (calpain 9)
- CASP10 (caspase 10)
- CASP12 (caspase 12)
- CASP14 (caspase 14)
- CASP16 (caspase 16)
- CASP2 (caspase 2)
- CASP3 (caspase 3)
- CASP4 (caspase 4)
- CASP5 (caspase 5)
- CASP6 (caspase 6)
- CASP7 (caspase 7)
- CASP8 (caspase 8)
- CASP9 (caspase 9)
- CFLAR (CASP8 and FADD like apoptosis regulator)
- CTSB (cathepsin B)
- CTSC (cathepsin C)
- CTSF (cathepsin F)
- CTSK (cathepsin K)
- CTSL (cathepsin L)
- CTSO (cathepsin O)
- CTSS (cathepsin S)
- CTSV (cathepsin V)
- CTSW (cathepsin W)
- CTSZ (cathepsin Z)
- ESPL1 (extra spindle pole bodies like 1, separase)
- F7FL02
- LOC100426497 (putative caspase recruitment domain-containing protein 17P)
- LOC706568 (caspase-1)
- OTUD7B (OTU deubiquitinase 7B)
- OTULIN (OTU deubiquitinase with linear linkage specificity)
- SENP1 (SUMO specific peptidase 1)
- SENP2 (SUMO specific peptidase 2)
- SENP3 (SUMO specific peptidase 3)
- SENP5 (SUMO specific peptidase 5)
- SENP6 (SUMO specific peptidase 6)
- SENP7 (SUMO specific peptidase 7)
- SENP8 (SUMO peptidase family member, NEDD8 specific)
- SERINC2 (serine incorporator 2)
- TINAG (tubulointerstitial nephritis antigen)
- TINAGL1 (tubulointerstitial nephritis antigen like 1)
- TMEM63B (transmembrane protein 63B)
- USP13 (ubiquitin specific peptidase 13)
- USP19 (ubiquitin specific peptidase 19)
- USP2 (ubiquitin specific peptidase 2)
- USP21 (ubiquitin specific peptidase 21)
- USP3 (ubiquitin specific peptidase 3)
- USP31 (ubiquitin specific peptidase 31)
- USP43 (ubiquitin specific peptidase 43)
- USP49 (ubiquitin specific peptidase 49)
- USP50 (ubiquitin specific peptidase 50)
- USP8 (ubiquitin specific peptidase 8)
- ZUP1 (zinc finger containing ubiquitin peptidase 1)

Further genes annotated to more specific terms (96):
A0A1D5R5G3, A0A5F8ALB9, ACTMAP, ADGB, ATXN3, BAP1, BRCC3, CAPN6, CAPNS1, CARD16, CARD18, CYLD, DESI1, DESI2, EIF3F, GGH, HINT1, JOSD1, JOSD2, LGMN, LOC106996741, LOC114675428, MALT1, MINDY1, MINDY2,
MINDY3, MINDY4, MINDY4B, OTUB1, OTUB2, OTUD1, OTUD3, OTUD4, OTUD5, OTUD6A, OTUD6B, OTUD7A, PGPEP1, PIGK, SCRN1, SCRN2, SCRN3, SFRP1, TANK, TNFAIP3, TRHDE, UCHL1, UCHL3, UCHL5, UFSP1,
UFSP2, USP1, USP10, USP11, USP12, USP14, USP15, USP16, USP18, USP20, USP22, USP24, USP25, USP26, USP27X, USP28, USP29, USP30, USP32, USP33, USP34, USP35, USP36, USP37, USP38,
USP39, USP4, USP40, USP42, USP44, USP45, USP46, USP47, USP48, USP5, USP51, USP53, USP54, USP7, USP9X, USP9Y, USPL1, VCPIP1, YOD1, ZC3H12A, ZRANB1

Identifier: GO:0008234
Parent terms: is a peptidase activity
Child terms with annotated genes: cysteine-type endopeptidase activity (81); cysteine-type deubiquitinase activity (88); pyroglutamyl-peptidase activity (2); deSUMOylase activity (7); ISG15-specific peptidase activity (1); gamma-glutamyl-peptidase activity (1); cysteine-type exopeptidase activity (8); deUFMylase activity (2); cysteine-type deNEDDylase activity (1)
